PMC2671916__F6
Homo sapiens, Harmonizome dataset PFOCR Pathway Figure Associations 2023

Novel functional modules with dynamic gene expression changes potentially linked to prion pathophysiology: (A) androgen metabolism, (B) iron metabolism, (C) arachidonate/phospholipid metabolism (Pathway Figure Optical Character Recognition, )

Study: PMC2671916
Link: https://pfocr.wikipathways.org/figures/PMC2671916__F6.html
Set type: pathway

Genes (7):
- HSD3B7 (hydroxy-delta-5-steroid dehydrogenase, 3 beta- and steroid delta-isomerase 7)
- PGF (placental growth factor)
- LTA (lymphotoxin alpha)
- DBI (diazepam binding inhibitor, acyl-CoA binding protein)
- AMPD3 (adenosine monophosphate deaminase 3)
- HFE (homeostatic iron regulator)
- LTB (lymphotoxin beta)
